# swimming

Organism: Xenopus tropicalis
Source: Gene Ontology annotations
Aspect: biological process
Evidence codes: IMP mutant phenotype

Self-propelled movement of an organism from one location to another through water, often by means of active fin movement.

Genes annotated directly (22):
- actr6 (ARP6 actin related protein 6 homolog): acts upstream of or within, IMP PMID:17112317
- ap1m1 (adaptor related protein complex 1 subunit mu 1): acts upstream of or within, IMP PMID:17112317
- arfgap2 (ARF GTPase activating protein 2): acts upstream of or within, IMP PMID:17112317
- aurka (aurora kinase A): acts upstream of or within, IMP PMID:17112317
- baz1b (bromodomain adjacent to zinc finger domain 1B): acts upstream of or within, IMP PMID:17112317
- calhm2 (calcium homeostasis modulator 2): acts upstream of or within, IMP PMID:17112317
- dlg1 (discs, large homolog 1): acts upstream of or within, IMP PMID:17112317
- dnal1 (dynein, axonemal, light chain 1): acts upstream of or within, IMP PMID:17112317
- dync2h1 (dynein, cytoplasmic 2, heavy chain 1): acts upstream of or within, IMP PMID:17112317
- dynll1 (dynein light chain LC8-type 1): acts upstream of or within, IMP PMID:17112317
- hmgn2 (high mobility group nucleosomal binding domain 2): acts upstream of or within, IMP PMID:17112317
- hoxc8 (homeobox C8): acts upstream of or within, IMP PMID:17112317
- msx1 (msh homeobox 1): acts upstream of or within, IMP PMID:17112317
- myo18b (myosin 18b): acts upstream of or within, IMP PMID:17112317
- nsa2 (NSA2, ribosome biogenesis homolog): acts upstream of or within, IMP PMID:17112317
- prdm1 (PR domain 1): acts upstream of or within, IMP PMID:17112317
- rcbtb2 (regulator of chromosome condensation (RCC1) and BTB (POZ) domain containing protein 2): acts upstream of or within, IMP PMID:17112317
- reep4 (receptor accessory protein 4): acts upstream of or within, IMP PMID:17112317
- sfrp1 (secreted frizzled-related protein 1): acts upstream of or within, IMP PMID:17112317
- trmt61a (tRNA methyltransferase 61A): acts upstream of or within, IMP PMID:17112317
- uba5 (ubiquitin like modifier activating enzyme 5): acts upstream of or within, IMP PMID:17112317
- vhl (von Hippel-Lindau tumor suppressor): acts upstream of or within, IMP PMID:17112317

Identifier: GO:0036268
Parent terms: is a locomotion
